Organism: Homo sapiens
Source: Harmonizome dataset HMDB Metabolites of Enzymes
Set type: metabolite
Association: protein-metabolite associations by manual literature curation
Measurement: association by literature curation

Genes (108):
- AGK (acylglycerol kinase)
- AKAP13 (A-kinase anchoring protein 13)
- ARAF (A-Raf proto-oncogene, serine/threonine kinase)
- ARHGAP29 (Rho GTPase activating protein 29)
- ARHGAP45 (Rho GTPase activating protein 45)
- ARHGEF2 (Rho/Rac guanine nucleotide exchange factor 2)
- ARHGEF28 (Rho guanine nucleotide exchange factor 28)
- AWAT1 (acyl-CoA wax alcohol acyltransferase 1)
- AWAT2 (acyl-CoA wax alcohol acyltransferase 2)
- BRAF (B-Raf proto-oncogene, serine/threonine kinase)
- CDC42BPA (CDC42 binding protein kinase alpha)
- CDC42BPB (CDC42 binding protein kinase beta)
- CDC42BPG (CDC42 binding protein kinase gamma)
- CDIPT (CDP-diacylglycerol--inositol 3-phosphatidyltransferase)
- CDS1 (CDP-diacylglycerol synthase 1)
- CDS2 (CDP-diacylglycerol synthase 2)
- CEL (carboxyl ester lipase)
- CHPT1 (choline phosphotransferase 1)
- CIT (citron rho-interacting serine/threonine kinase)
- DAGLA (diacylglycerol lipase alpha)
- DAGLB (diacylglycerol lipase beta)
- DEF8 (differentially expressed in FDCP 8 homolog)
- DGAT1 (diacylglycerol O-acyltransferase 1)
- DGAT2 (diacylglycerol O-acyltransferase 2)
- DGAT2L6 (diacylglycerol O-acyltransferase 2 like 6)
- DGKA (diacylglycerol kinase alpha)
- DGKB (diacylglycerol kinase beta)
- DGKD (diacylglycerol kinase delta)
- DGKE (diacylglycerol kinase epsilon)
- DGKG (diacylglycerol kinase gamma)
- DGKH (diacylglycerol kinase eta)
- DGKI (diacylglycerol kinase iota)
- DGKK (diacylglycerol kinase kappa)
- DGKQ (diacylglycerol kinase theta)
- GAL3ST1 (galactose-3-O-sulfotransferase 1)
- GMIP (GEM interacting protein)
- KSR1 (kinase suppressor of ras 1)
- KSR2 (kinase suppressor of ras 2)
- LIPC (lipase C, hepatic type)
- LIPE (lipase E, hormone sensitive type)
- LIPF (lipase F, gastric type)
- LIPG (lipase G, endothelial type)
- LPL (lipoprotein lipase)
- MOGAT1 (monoacylglycerol O-acyltransferase 1)
- MOGAT2 (monoacylglycerol O-acyltransferase 2)
- MOGAT3 (monoacylglycerol O-acyltransferase 3)
- MYO9B (myosin IXB)
- PCYT1A (phosphate cytidylyltransferase 1A, choline)
- PGS1 (phosphatidylglycerophosphate synthase 1)
- PITPNM1 (phosphatidylinositol transfer protein membrane associated 1)
- PLCB1 (phospholipase C beta 1)
- PLCB2 (phospholipase C beta 2)
- PLCB3 (phospholipase C beta 3)
- PLCB4 (phospholipase C beta 4)
- PLCD1 (phospholipase C delta 1)
- PLCD3 (phospholipase C delta 3)
- PLCD4 (phospholipase C delta 4)
- PLCE1 (phospholipase C epsilon 1)
- PLCG1 (phospholipase C gamma 1)
- PLCG2 (phospholipase C gamma 2)
- PLCH1 (phospholipase C eta 1)
- PLCH2 (phospholipase C eta 2)
- PLCZ1 (phospholipase C zeta 1)
- PLEKHM1 (pleckstrin homology and RUN domain containing M1)
- PLEKHM3 (pleckstrin homology domain containing M3)
- PLPP1 (phospholipid phosphatase 1)
- PLPP2 (phospholipid phosphatase 2)
- PLPP3 (phospholipid phosphatase 3)
- PNLIP (pancreatic lipase)
- PNLIPRP1 (pancreatic lipase related protein 1)
- PNLIPRP2 (pancreatic lipase related protein 2 (gene/pseudogene))
- PNLIPRP3 (pancreatic lipase related protein 3)
- PNPLA2 (patatin like domain 2, triacylglycerol lipase)
- PNPLA3 (patatin like domain 3, 1-acylglycerol-3-phosphate O-acyltransferase)
- PNPLA4 (patatin like domain 4, phospholipase and triacylglycerol lipase)
- PRKCA (protein kinase C alpha)
- PRKCB (protein kinase C beta)
- PRKCD (protein kinase C delta)
- PRKCE (protein kinase C epsilon)
- PRKCG (protein kinase C gamma)
- PRKCH (protein kinase C eta)
- PRKCI (protein kinase C iota)
- PRKCQ (protein kinase C theta)
- PRKCZ (protein kinase C zeta)
- PRKD1 (protein kinase D1)
- PRKD2 (protein kinase D2)
- PRKD3 (protein kinase D3)
- RAF1 (Raf-1 proto-oncogene, serine/threonine kinase)
- RAPGEF2 (Rap guanine nucleotide exchange factor 2)
- RASGRP1 (RAS guanyl releasing protein 1)
- RASGRP2 (RAS guanyl releasing protein 2)
- RASGRP4 (RAS guanyl releasing protein 4)
- RASSF1 (Ras association domain family member 1)
- ROCK1 (Rho associated coiled-coil containing protein kinase 1)
- ROCK2 (Rho associated coiled-coil containing protein kinase 2)
- SGMS1 (sphingomyelin synthase 1)
- SGMS2 (sphingomyelin synthase 2)
- SLC27A1 (solute carrier family 27 member 1)
- STAC3 (SH3 and cysteine rich domain 3)
- TNS2 (tensin 2)
- TRPC3 (transient receptor potential cation channel subfamily C member 3)
- TRPC6 (transient receptor potential cation channel subfamily C member 6)
- TRPC7 (transient receptor potential cation channel subfamily C member 7)
- UNC13A (unc-13 homolog A)
- UNC13B (unc-13 homolog B)
- UNC13C (unc-13 homolog C)
- VAV2 (vav guanine nucleotide exchange factor 2)
- VAV3 (vav guanine nucleotide exchange factor 3)

Gene list: DG(18:1n9/0:0/18:3n3)
Link: http://www.hmdb.ca/metabolites/HMDB56210
